Set: Germinal Center B Cell Lung Human
Species: Homo sapiens
Database: Enrichr library CellMarker 2024
Set type: marker genes of a cell type
Resource: http://bio-bigdata.hrbmu.edu.cn/CellMarker/

Genes (12):
DERL3, H2AZ2, H4C9, HMGA1, HMGB2, IRAG2, JSRP1, PCLAF, PTTG1, RGS13, SLAMF7, STMN1
